Organism: Homo sapiens
Source: Enrichr library Achilles fitness
Set type: genes whose shRNA knockdown changes the fitness of a cancer cell line more than in other lines
Resource: http://www.broadinstitute.org/achilles

Fitness increased (82):
- ZNF239 (zinc finger protein 239)
- PAF1 (PAF1 component of Paf1/RNA polymerase II complex)
- FGF8 (fibroblast growth factor 8)
- ANXA4 (annexin A4)
- SRY (sex determining region Y)
- MXD3 (MAX dimerization protein 3)
- CAD (carbamoyl-phosphate synthetase 2, aspartate transcarbamylase, and dihydroorotase)
- RASAL1 (RAS protein activator like 1)
- DCLRE1B (DNA cross-link repair 1B)
- TRAIP (TRAF interacting protein)
- MYH9 (myosin heavy chain 9)
- DAG1 (dystroglycan 1)
- HSDL2 (hydroxysteroid dehydrogenase like 2)
- RNF138 (ring finger protein 138)
- IFNL2 (interferon lambda 2)
- GATAD2A (GATA zinc finger domain containing 2A)
- LRFN1 (leucine rich repeat and fibronectin type III domain containing 1)
- SMU1 (SMU1 DNA replication regulator and spliceosomal factor)
- TRIM34 (tripartite motif containing 34)
- TCN2 (transcobalamin 2)
- PLEKHG3 (pleckstrin homology and RhoGEF domain containing G3)
- SNW1 (SNW domain containing 1)
- DIO2 (iodothyronine deiodinase 2)
- RALBP1 (ralA binding protein 1)
- ACP7 (acid phosphatase 7, tartrate resistant (putative))
- FOXK2 (forkhead box K2)
- ATP5MC3 (ATP synthase membrane subunit c locus 3)
- RGS9 (regulator of G protein signaling 9)
- RABIF (RAB interacting factor)
- SLC37A1 (solute carrier family 37 member 1)
- WDR44 (WD repeat domain 44)
- TRIM6-TRIM34 (TRIM6-TRIM34 readthrough)
- ROGDI (rogdi atypical leucine zipper)
- FGD4 (FYVE, RhoGEF and PH domain containing 4)
- HNF4G (hepatocyte nuclear factor 4 gamma)
- AIRE (autoimmune regulator)
- PSMC4 (proteasome 26S subunit, ATPase 4)
- RNF34 (ring finger protein 34)
- PTGR1 (prostaglandin reductase 1)
- CLSTN2 (calsyntenin 2)
- BCL2L1 (BCL2 like 1)
- PGRMC2 (progesterone receptor membrane component 2)
- APBB3 (amyloid beta precursor protein binding family B member 3)
- ATP1A3 (ATPase Na+/K+ transporting subunit alpha 3)
- SAFB (scaffold attachment factor B)
- CXCL1 (C-X-C motif chemokine ligand 1)
- LIMD1 (LIM domain containing 1)
- CALML5 (calmodulin like 5)
- NACA2 (nascent polypeptide associated complex subunit alpha 2)
- CHST12 (carbohydrate sulfotransferase 12)
- XYLT2 (xylosyltransferase 2)
- RAP1GDS1 (Rap1 GTPase-GDP dissociation stimulator 1)
- LOC729739
- DCHS1 (dachsous cadherin-related 1)
- API5 (apoptosis inhibitor 5)
- ACTL6A (actin like 6A)
- INTS12 (integrator complex subunit 12)
- OR56B1 (olfactory receptor family 56 subfamily B member 1)
- METRN (meteorin, glial cell differentiation regulator)
- ZFP36L2 (ZFP36 like 2 zinc finger CCCH-type)
- KLF6 (KLF transcription factor 6)
- OLIG3 (oligodendrocyte transcription factor 3)
- KRT4 (keratin 4)
- KRT1 (keratin 1)
- ACVR2B (activin A receptor type 2B)
- YES1 (YES proto-oncogene 1, Src family tyrosine kinase)
- PRKDC (protein kinase, DNA-activated, catalytic subunit)
- TBC1D9B (TBC1 domain family member 9B)
- NCOA2 (nuclear receptor coactivator 2)
- PGM3 (phosphoglucomutase 3)
- OTUD7B (OTU deubiquitinase 7B)
- CASP5 (caspase 5)
- MYO18A (myosin XVIIIA)
- IFNL3 (interferon lambda 3)
- TRPC4 (transient receptor potential cation channel subfamily C member 4)
- RWDD2A (RWD domain containing 2A)
- PTGER1 (prostaglandin E receptor 1)
- EBF2 (EBF transcription factor 2)
- KLK15 (kallikrein related peptidase 15)
- MON1B (MON1 vesicular trafficking associated B)
- GPR142 (G protein-coupled receptor 142)
- LRCH4 (leucine rich repeats and calponin homology domain containing 4)

Fitness decreased (69):
NUP98, NEFL, TPO, TXN, RHOQ, OAZ1, CDK2, KRTAP10-5, KLK4, ATP5MF-PTCD1, DARS1, ALDH9A1, UQCRQ, PSMD7, RAN, DDX18, ATP5PD, U2AF2, GLRX2, NDUFS7, UBA2, NUP214, SNAPC3, EGR2, USP10,
ATP5F1A, APOBEC3H, MBIP, LOC100653162, YME1L1, NEUROG2, SNRPF, CLDN8, ARG1, CBR1, CSE1L, PRICKLE1, GNS, RASSF2, SCAP, TP53BP1, DNM1L, SRSF2, PHB2, MRPL38, CHD1, SNRPB, DHPS, EIF2B5, C1QBP,
R3HDM2, CLASP2, SFTPB, GLIS1, NSRP1, CYC1, ATP5F1C, EIF5A, SRP19, TOMM40, WARS1, HCCS, PMPCA, SIX6, EIF5AL1, PPP2CA, HSD17B10, PRDX1, COX4I1

Gene list: NCIH661-lung
